Organism: Mus musculus
Source: miEAA, miRTarBase mature

microRNAs (1):
- mmu-miR-125b-5p

microRNA set: Rhebl1
